regulation of cardiac muscle cell proliferation
Homo sapiens, Gene Ontology annotations

Any process that modulates the frequency, rate or extent of cardiac muscle cell proliferation.

Identifier: GO:0060043
Synonyms: regulation of heart muscle cell proliferation
Parent terms: is a regulation of cell population proliferation; is a regulation of cardiac muscle tissue growth
Regulates: regulates cardiac muscle cell proliferation
Child terms with annotated genes: negative regulation of cardiac muscle cell proliferation (12); positive regulation of cardiac muscle cell proliferation (26)
Aspect: biological process
Evidence codes: IEA electronic annotation; ISS sequence or structural similarity

Genes annotated directly (3):
- BMPR1A (bone morphogenetic protein receptor type 1A): involved in, ISS; IEA
- TGFBR1 (transforming growth factor beta receptor 1): involved in, ISS; IEA
- RUNX1 (RUNX family transcription factor 1): acts upstream of, ISS

Shown not to apply (1):
- MIR199A1 (microRNA 199a-1)

Further genes annotated to more specific terms (35):
BMP10, CCNB1, CDK1, ERBB4, FGF2, FGFR2, GLI1, KCNK2, MEF2C, MIR1-1, MIR17HG, MIR199A1, MIR199B, MIR19B1, MIR200B, MIR204, MIR222, MIR509-1, MIR548C, MIR590, MIR873, NOG, NOTCH1, NRG1, PIM1,
RBP4, RBPJ, TBX2, TBX20, TBX5, TGFBR3, TP73, VGLL4, YAP1, ZFPM2
